arachidonate secretion
Homo sapiens, Harmonizome dataset GO Biological Process Annotations 2025

Link: http://amigo.geneontology.org/amigo/term/GO:0050482
Set type: biological process
Association: gene-biological process associations from curated gene annotations
Measurement: association by literature curation

Genes (8):
- ACE (angiotensin I converting enzyme)
- BDKRB2 (bradykinin receptor B2)
- DRD2 (dopamine receptor D2)
- DRD3 (dopamine receptor D3)
- DRD4 (dopamine receptor D4)
- NMUR2 (neuromedin U receptor 2)
- PLA2G1B (phospholipase A2 group IB)
- PNPLA8 (patatin like domain 8, phospholipase A2)
